microRNA set: porphyrin-containing compound biosynthetic process (GO:0006779)
Species: Homo sapiens
Database: miEAA, GO Annotations indirect mature

microRNAs (5):
- hsa-miR-7113-5p
- hsa-miR-30a-5p
- hsa-miR-26b-5p
- hsa-miR-124-3p
- hsa-miR-1-3p
